# SUZ12-18555785-MESC-mouse

Organism: Mus musculus (genes given as human orthologs)
Source: Harmonizome dataset ChEA Transcription Factor Binding Site Profiles
Set type: transcription factor binding site profile
Association: gene-transcription factor binding site profile associations from low-throughput or high-throughput transcription factor functional studies
Measurement: association by data aggregation

Genes (1024):
RGS7BP, IER5, HAND2, SGPP2, GPC1, NPR3, NAB1, CACHD1, PRR5L, LIPG, GRM8, OSR2, ID4, ADCY7, PRR16, P2RX2, NKX3-2, IRX5, KCNQ1, L3MBTL4, GATA6, MESP1, GATM, PITPNM3, IRS4,
FHDC1, RBFOX1, TMEM26, GUCY1B1, CACNB4, ARFGEF3, CITED4, CASP8, C11orf87, NOG, OTX2, AGAP2, PHLDB2, TLL1, NALF2, ZFHX4, NRP1, KCNV1, RASSF2, BCAN, CACNB2, RNF152, PKP1, APBA2, PHOX2A,
FZD2, PCDHGB7, PDE5A, TLX1, ASB13, EPHA6, SLC16A9, HOXC9, EXOC3L2, PIGZ, MDGA2, TRIM58, LAMP5, SLC5A1, FBN1, NELL1, NEFL, MSX2, KCNK13, IKZF1, SEPTIN3, PRDM13, SERPINE2, ZFPM1, PARVA,
UNC5D, THPO, ADRA2A, DGAT2, THBD, PLPPR1, IGDCC4, EMILIN2, GJB6, GPR158, SEZ6, MSX1, C1QL1, NRCAM, IGSF21, OPRD1, HOXC13, CDK5R2, KCNK6, SLC7A2, TNFRSF11A, GALNT12, NGEF, FGFR3, MOGAT1,
ADRB1, PRRX2, KCNQ4, TMEM178A, QRFPR, SNCAIP, HCN1, SSTR4, ABHD6, DKK1, DPP10, PRKCH, ECEL1, RTN4RL1, DES, STX17, PRKG2, SLC39A8, CCDC184, EPHA3, DCDC2, FA2H, HOXA1, BAHD1, CRABP1,
PRRX1, SIDT1, SYT13, HIC1, HPSE, LHX8, GDF10, SFMBT2, IGFBP3, ROR1, FOXF2, SYT10, FOXF1, RFX4, GRID2IP, SLC22A3, CPEB2, CPNE7, SEMA7A, CDH22, MFAP3L, LHX5, GRM7, OLIG3, OVOL1,
SOWAHB, FRMD4B, SPATS2L, EPAS1, KCNA6, SEMA5A, RTL3, POU4F2, SLC30A10, TMEM54, CAVIN3, FST, PDLIM2, HTR6, GPR88, PPP1R9B, NTNG1, SYT12, DKK2, RCSD1, ID3, DRD4, LIN7A, ITPKA, GDA,
VLDLR, SERTAD4, EPHB1, FBN2, GAB1, OLIG1, HOXA10, SLC5A8, NPNT, WNT2B, EFR3B, GDNF, CDH6, DCC, CAMK2B, SPON1, IRF5, RAB20, BRINP2, NRN1, EGFR, REM1, GNG12, PPM1H, PARP8,
LY6H, FUT4, KCNA1, NPTX2, NTSR1, PGM5, ARID3C, INSRR, TGFBR3, LMX1B, PKDCC, FGF12, MFSD6, BMP2, HS6ST3, CXXC4, C1QL2, AJM1, UNC5C, HLX, GNG4, EMILIN3, ADORA2A, CADPS, NOTUM,
SOX18, KCNK3, PTGFR, PCDH17, NKX2-3, CDH13, LHX9, SHC4, EVA1C, LBH, PRDM6, ARL4C, MAFB, SNED1, MYOD1, GALR1, CXCL12, BHLHA9, ASTN2, SLC35F1, ATP8B1, TRPC5, GIPC3, JPH3, SLC1A6,
DMRTA1, AK5, MAN1A1, KCNK12, UNC5B, TRIL, CHSY3, SLCO3A1, PLPPR4, DISC1, KRT19, CALB1, SLC1A2, EDNRB, CHRDL2, NAGS, GABRA4, NTN3, PEG10, PODXL, LYPD6B, SLC30A3, SLC2A13, PLS1, WNT1,
SLC25A21, SIAH2, DLGAP2, ADARB1, TMTC1, FOXD1, KCTD8, CXCL14, EMX1, AFAP1L1, GREM1, TIPE3, ADAMTS15, SELENOO, NFIA, ELFN1, ATP12A, KCNK1, OXTR, HOXD3, PTF1A, GNAO1, TLX3, NKX2-2, ARHGAP10,
GLIS3, ALX4, ZNF711, EEPD1, SIX2, MYO5B, RYR2, ARHGAP20, GRIK3, NMNAT2, ADAMTS5, OSBP2, PEAR1, GSX1, GPR150, FBXO32, IQSEC3, KCNMB4, SOX3, COL14A1, TMCC3, GPR156, SOX7, GPR37, IKZF3,
PPM1L, VSX2, GAB2, KCNJ3, NPR1, COL13A1, SHISA3, SNTB1, TMEM158, ELOVL4, ARX, ENOX1, FGF3, EN1, RTL5, GATA5, SGPP1, SATB1, TDRD6, SMOC2, LTB4R2, SLC4A4, SYT2, WNT10A, AQP5,
ARHGAP6, ADGRB2, HDGFL3, KCTD1, SACK1F, GSX2, CHST15, SRMS, POPDC3, KCNF1, NR2E1, MCUB, DUSP4, BOLL, ZIC1, HRH1, FAM131B, MSC, ABTB2, HOXA2, STXBP5, SSTR5, DNAI3, DUOX2, CORIN,
PLEKHO1, FOXQ1, MECOM, NKD1, NETO1, NIN, DUSP7, RGS6, PODN, PRKAR2A, SLITRK5, ITGA11, CBX8, TSHZ1, KIF26B, B4GALNT1, PDE3A, GRHL2, NRXN2, SEMA6A, DLX3, UST, PROM1, PTH1R, HOXB1,
BNC1, CRIM1, HS3ST6, KCNK4, ZDHHC14, PITX2, CXCL16, PDX1, DOC2B, EGLN3, PLXNA2, DMRTA2, BHLHE23, BMP8B, DLK1, STC2, LRRC3B, RAI1, DCAF12L1, SNAP91, CHRM3, GPR50, IL4R, RASGRF1, FOSL2,
MN1, HOXA3, LIMCH1, GRP, PAX3, B3GAT2, OBI1, GRIA4, VAV3, EXTL1, TACSTD2, PKDREJ, WNT6, EDN1, MYRIP, ASCL2, GABRB2, JPH4, SMAD6, CCDC177, RNF150, SUSD3, KCP, HIVEP2, CYP24A1,
FEZF2, POPDC1, IRX2, SPOCK3, TNFAIP2, PAG1, KCNC4, COLGALT2, SIM2, FLT3, SOX4, HAND1, PCDHA11, ADCYAP1R1, HMGN3, OSR1, SMO, SLC38A3, VGLL2, GPR139, PITX3, LEPR, SNN, NEGR1, NGF,
BARHL2, TNXB, TMEM108, COL4A1, SIX1, SP9, BMPER, ADGRB1, TBXT, GYPC, VAT1L, HOXD1, SVEP1, IHH, DUSP26, DMBX1, GPR176, CTIF, WNK2, ZC3HAV1, MAN1A2, LHFPL3, PCDH8, TLL2, NKX6-1,
DTX4, TBX18, SLC41A2, SERTM1, GPR6, PIANP, GUCY2EP, COL9A3, SLC26A4, PCDHGA9, HEYL, BOC, CAMK4, RELN, SLC7A10, IRX4, FRAS1, NBL1, TTC22, FAM163A, SMAD9, HS3ST3A1, TOX3, HTR1A, ADAM12,
TFAP2E, NDNF, PLXNA4, MMP15, TRPC6, CLEC14A, PTPN18, STK39, NTSR2, ALX3, NTRK3, CELSR2, COL25A1, OSBPL6, HOXA5, CARD10, C12orf56, PENK, NFATC1, POU4F1, GRID2, EPHA7, TMEM163, HOXA13, IRX6,
FGF5, GALNT18, PROK2, CAP2, SPOCK2, GALNT16, HR, SLITRK3, FOXO6, BHLHE22, LOX, UBASH3B, SYN2, ONECUT2, RTN4R, NEUROG3, PCDHGA6, SRD5A2, GPC5, HOXB4, COL19A1, PTGER3, ADORA1, PTPN5, KIRREL3,
CSF1, MFSD2A, CDH20, IGFBP5, HOXC8, MCIDAS, FAM110C, HTR7, CADPS2, ZBTB16, CLMP, SFRP5, CADM2, CDH4, HRH2, DHRS3, CA7, WNK4, CDC50B, WNT9B, GABRD, ST8SIA2, TRAF5, MFHAS1, TBX1,
ADCY8, NPAS2, DAAM2, HELT, MDGA1, ITPRIPL2, TMEM114, VASH2, HLF, CLCF1, PITPNM1, FOXD3, TMEM132D, EDIL3, NLRP6, TRAF4, NHS, MAP3K21, CREG2, RRAD, TMPRSS2, CTNND2, TESC, LARP1B, SERF1A,
PDE8A, EIF4E3, COL12A1, TMEM59L, EBF1, NR2F2, CD72, MTARC1, NEUROG1, CNKSR2, ESR2, RGL3, TRIM62, PODXL2, ECPAS, AVPR1A, KCNA3, ADGRG6, PXDC1, HOXA7, TBX21, BCL2, CHRD, CBX4, VSTM2B,
PTPRT, TGFB2, ASIC2, TPM1, KCNH5, TRPV4, ATF3, HRH3, CD302, IGF2, SLIT1, OLIG2, DLL4, CMTM8, SLC7A8, LYN, GABRA1, AMFR, VOPP1, CNNM1, FOXB2, PTPN14, SLC7A14, GJC1, GRM3,
GABRA5, PLCL2, LYL1, ATOH8, ONECUT3, RGS2, TRAM1L1, PAQR9, KCNJ8, SAMD4A, SORCS2, HOXA4, FAT4, ARSI, TACR3, KCNA2, GPR26, PCDHAC2, DMRT3, OCLN, EYA4, CSGALNACT1, SAMD5, TNRC18, MAB21L1,
SLC44A5, PLPPR5, KCNJ4, ARG2, RBM24, CACNA1E, THSD7B, PTGER2, OVOL2, PRKD1, SERINC2, PKNOX2, ARSB, TRIB2, ATP6V1C2, LHFPL6, TNFRSF21, APLN, PCDH18, LGI2, DGKI, FGF8, C1orf115, NES, SLC35D3,
ADAMTS7, PPP1R14C, GALNT13, LOXL1, LGR5, RET, SKIDA1, LHX1, ADAMTS17, PSMB9, IRX3, TRPC4, SLC30A4, HOXB3, CHL1, GRIN2A, PMP22, NKX2-8, RGMA, ADARB2, FOXL1, SNAI2, TMEM200A, KCNK2, CHST2,
PROX1, ATP2B3, CD44, EDARADD, GRID1, UCP1, KCNK9, GDPD5, GALNT17, CYP26A1, GABRG3, SOX30, ZIC2, HMGA2, KCNQ5, CALN1, EVX1, SLC16A11, PTPRM, CDC42EP1, ADRA2B, PANX2, NEXN, GRB10, GRIK1,
DTX1, CSMD1, RGL1, NRP2, SCARF2, AVP, DLX2, CCN3, AFF2, HOMER2, KCNA5, ATOH1, PDE10A, NPPC, GHSR, NKX1-2, SNPH, CRLF1, CBLN4, PRICKLE1, KCND3, ADAMTS20, TSPAN12, TAP2, CACNA2D2,
HTRA1, LYPD1, PLXNC1, CA8, FHL2, VSTM4, TCF21, RXRG, HOXD13, RPRML, ASCL1, GJA9, KIF12, NR4A3, FRMD3, SLIT3, POU3F4, GAD2, KCNB1, EFNB2, EIF5A2, NKX6-2, DLX1, EID1, GABBR2,
RXFP3, SOX1, NPHS2, PPP3CC, ADCY9, NKX3-1, PCDHB19P, FOXP2, COL2A1, COCH, GDF7, ACVRL1, PAQR4, TGFBR2, PCSK9, UNCX, EPHX4, FGF20, FOXA1, CAMK2D, SLC9A2, EBF3, PTHLH, ROR2, LTBP2,
KCNIP1, DPP6, FAM78B, GOLIM4, NR4A2, ATXN1, PLCXD3, CXCR4, GAD1, TBX15, NPTX1, ALOX12, FAM181B, LRRN1, ACHE, STXBP6, PRMT8, FAXC, POU4F3, WNT7A, BCL11B, ANO10, ESX1, MOXD1, CDH8,
SEMA6D, CAVIN1, HOXA9, DLX5, TNFSF11, SLC6A20, NTN1, LBX1, PHOX2B, GLDN, GJB2, RIN3, LOXL2, PLBD1, PDE3B, EVX2, PRPH, DIPK1C, DBX1, TBX20, TLCD4, FFAR4, LONRF3, FOXG1, MNX1,
CCNO, LRAT, SHTN1, BCORL1, NLGN1, C1QL3, PCDHGA10, CCN1, LKAAEAR1, NKX2-4, SSBP2, LHX2, SYNM, ZNRF4, EN2, HOXB6, PLAGL1, TLX2, MAP6, ADAMTS16, ST3GAL1, TAC1, ADAMTS18, SCN1B, SLC16A2,
GRB14, CNIH3, SLC18A2, MAF, PHLDA2, GAS1, TMEM229A, BCL11A, SNCB, DMRT2, CGAS, FRZB, ATP1A3, HMX3, AR, PPP2R2B, HOXD12, CLDN5, PCDH7, IRX1, ITPKB, INSM2, HES5, DHH, ANTXR1,
PELI2, RBP4, NMBR, EFNA5, FOXE3, DUOXA1, BACH2, CBLN1, C6orf141, HOXC11, PHF24, ANKRD33B, SCN5A, MBP, MCOLN2, TSHZ3, GHR, HPCAL1, PLK2, ENPP1, RORB, APBA1, BMP3, RSPO1, COL4A2,
EGR3, ZNF467, FOXA2, EDN3, KLHL40, ABLIM3, ADAMTS19, HOXC12, FLI1, GRIN2C, HOXB7, LPAR3, EFHD1, ADRA2C, DRD5, ADRA1B, SOX9, KNDC1, DCLK3, MARK1, C3orf70, FLRT2, IRS1, AMER2, PPP1R1B,
CACNG4, SPSB4, GFRA1, GPR27, GDF6, NELL2, ZBTB7B, GSC, RASEF, RPRM, ONECUT1, FIBCD1, NXF2, DSCAML1, PLCD1, RGS10, KCNC2, CAV1, DLX4, OTX1, COL26A1, ZNF536, SHH, BMI1

Study: PMID:18555785
